Gene list: lipg
Organism: Homo sapiens
Source: Harmonizome dataset GeneRIF Biological Term Annotations
Set type: biological term
Association: gene-biological term associations from literature-supported statements describing functions of genes
Measurement: association by literature curation
lipase, endothelial. The protein encoded by this gene has substantial phospholipase activity and may be involved in lipoprotein metabolism and vascular biology. This protein is designated a member of the TG lipase family by its sequence and characteristic lid region which provides substrate specificity for enzymes of the TG lipase family. [provided by RefSeq, Jul 2008] (NCBI Entrez Gene Database, 9388)

Genes (5):
- GALNT2 (polypeptide N-acetylgalactosaminyltransferase 2)
- LIPC (lipase C, hepatic type)
- LIPG (lipase G, endothelial type)
- LPL (lipoprotein lipase)
- CETP (cholesteryl ester transfer protein)
